Organism: Homo sapiens
Source: miEAA, miRTarBase mature

microRNAs (21):
hsa-miR-8063, hsa-miR-369-3p, hsa-miR-525-5p, hsa-miR-4528, hsa-miR-500a-5p, hsa-miR-520a-5p, hsa-miR-92a-3p, hsa-miR-342-3p, hsa-miR-32-5p, hsa-miR-4668-3p, hsa-miR-501-5p, hsa-miR-374a-5p, hsa-miR-5692c, hsa-miR-148b-3p, hsa-miR-193b-3p, hsa-miR-92b-3p, hsa-miR-758-3p, hsa-miR-5692b, hsa-miR-496, hsa-miR-374b-5p, hsa-miR-22-3p

microRNA set: TACC1
